Organism: Schizosaccharomyces pombe
Source: PomBase single-locus phenotype annotations

Genes whose perturbation gives this phenotype (1):
- gcn2 (eIF2 alpha kinase Gcn2): gcn2delta (deletion, transcript expression level) PMID:29432178

Phenotype: abnormal regulation of translation in response to amino acid starvation
A gene expression phenotype observed in the vegetative growth phase of the life cycle in which regulation of translation in response to starvation for one or more amino acids is abnormal.
Identifier: FYPO:0006474
Synonyms: abnormal regulation of translation during cellular response to amino acid starvation; abnormal regulation of translation in response to amino acid starvation during vegetative growth
Parent terms: is a abnormal cellular process during vegetative growth; is a translation regulation phenotype during vegetative growth; is a abnormal gene expression
